Transcription factor: ZBTB22 (zinc finger and BTB domain containing 22)
Species: Homo sapiens
Database: ChEA3 tissue library, skin
Content: genes co-expressed with the factor in samples of this tissue

Co-expressed genes (300):
FKBP8, NFKBIL1, APH1A, ZNF205, STUB1, TMEM250, MAF1, STK11, LEMD2, RAB35, NELFB, TMEM129, ATXN7L3, TSC22D4, ZNF787, DNAJB2, GIPC1, GNB2, DVL1, PFKL, ABHD17A, FZR1, SBF1, UBXN6, TMEM259,
TRAF7, TP53I13, CORO1B, SENP3, ZNF653, IL17RC, SLC66A2, STARD3, HSF1, PWWP2B, ARF5, GUK1, ARL6IP4, DGCR2, ZNF837, B4GALT2, CSNK1G2, GNL1, CENPB, KCTD17, TLE5, ERF, BTBD2, PEX10, MIB2,
ZNF524, PTPA, AP1S1, VPS51, EVI5L, MAPKAPK2, PLXNB2, CHMP1A, CHTF8, DNAJC5, RING1, VPS37C, CDC34, UBTD1, RAB1B, OS9, MAN2B1, STRN4, DAPK3, TSPAN17, GTPBP6, TMUB1, ADAM15, TAF6L, RIC8A,
ESRRA, WDTC1, ATG4D, RNH1, CDIPT, ZFTRAF1, ORMDL3, ZDHHC1, MTCH1, MGAT4B, TSSK6, USF2, YKT6, FBXW5, ARL8A, MAP2K2, NUCB1, TRIR, RAB5C, BAG6, ZNF777, CD2BP2, HOMER3, RXRB, TPD52L2,
CD151, NADK, SCYL1, KEAP1, TRABD, STX5, REXO1, PPP2R5B, AKT1, RALY, AP2A1, GNA11, CNOT12, SELENOO, SCRIB, RABL6, TBC1D9B, ELK1, SDHAF1, TAB1, SCAP, BORCS6, GRINA, COPE, TNIP2,
SZRD1, KLF16, CLPTM1L, WDR45B, SLC38A10, RNF126, TOLLIP, TAOK2, ZBTB45, SPATA2L, MAP1LC3A, MBD3, RBM42, RNF187, GPC1, DNAL4, DOHH, TADA3, CTDSP1, AKT2, MAN1B1, PLEKHM2, ZNF865, SLC52A2, AGAP3,
UBE2J2, NIBAN2, AXIN1, OPLAH, PEX5, OGFR, TSSC4, CCDC61, INTS15, MAP7D1, PPDPF, USP20, HGS, ZNF358, DDRGK1, RFNG, PPP1R9B, LSM14B, WRNIP1, SLC2A4RG, ANAPC2, SCAF1, MGAT1, FBXL19, NSMF,
GJD3, PPP1R14B, VPS4A, MAPRE3, UBE2Z, CDK16, ZNF282, OTUD5, CYC1, IMPDH1, FASTK, FBRS, USP5, SDF4, MAZ, DLST, AAMP, ABHD8, RPS6KA4, PACSIN3, TMEM63B, PINK1, TMEM102, IRF2BP1, EIF4H,
ARAP1, WIZ, MTA2, SH3BP5L, PIK3R2, UBALD1, MOB2, CHMP4B, CPTP, CEP170B, USP19, NHLRC1, PLD3, TFE3, MXD4, PPP6R2, SHARPIN, ACADS, EIF3G, RPL18, ISOC2, ZBTB7B, INO80E, NAPRT, ZMYND19,
GFER, TRMT61A, ZER1, ZNF219, TSPAN4, RBCK1, MZT2B, GRK2, AKT1S1, ADCK2, NR1H2, EPS8L2, ALDH4A1, LAMP1, EEF1D, PFDN6, ABHD12, CTDNEP1, SMARCD2, PTGES2, ZNF428, EEF2, TRADD, CLTB, PHRF1,
LZTS2, ARHGEF18, MRPS34, TSR3, ZDHHC18, SUN2, MID1IP1, KIF1C, DGKZ, PGLS, NDST1, CDC37, HDAC5, SLC25A6, ZDHHC5, P4HB, RASSF7, MAPK11, PSKH1, AGPAT2, CCDC106, SLX9, GRN, ISY1-RAB43, SH3GLB2,
PES1, BOK, GSK3A, TSPO, SLC75A1, CIC, VASP, CALM3, TRIP6, GNAI2, RETSAT, ADAT3, FOXO4, UBE2M, RPS9, PYGO2, RP11-80H5.5, CTDP1, MOGS, CMTR1, POLDIP2, TRPC4AP, CAPN1, TSNARE1, PPP4C
